# FBXO28

Organism: Homo sapiens
Source: Enrichr library BioPlex 2017
Set type: proteins that physically interact with the named protein or belong to its complex
Resource: http://bioplex.hms.harvard.edu/

Genes (41):
- ANGPT2 (angiopoietin 2)
- ANGPTL3 (angiopoietin like 3)
- ARHGEF6 (Rac/Cdc42 guanine nucleotide exchange factor 6)
- ARHGEF7 (Rho guanine nucleotide exchange factor 7)
- CAVIN1 (caveolae associated protein 1)
- CCDC89 (coiled-coil domain containing 89)
- CKAP4 (cytoskeleton associated protein 4)
- CLEC11A (C-type lectin domain containing 11A)
- DCTN2 (dynactin subunit 2)
- EGFL8 (EGF like domain multiple 8)
- EMILIN1 (elastin microfibril interfacer 1)
- EML1 (EMAP like 1)
- EML4 (EMAP like 4)
- GIT1 (GIT ArfGAP 1)
- GIT2 (GIT ArfGAP 2)
- GOPC (golgi associated PDZ and coiled-coil motif containing)
- HOMER1 (homer scaffold protein 1)
- IKBIP (IKBKB interacting protein)
- LRRCC1 (leucine rich repeat and coiled-coil centrosomal protein 1)
- LURAP1L (leucine rich adaptor protein 1 like)
- NCKIPSD (NCK interacting protein with SH3 domain)
- NEDD1 (NEDD1 gamma-tubulin ring complex targeting factor)
- NUP50 (nucleoporin 50)
- NUP58 (nucleoporin 58)
- PAK1 (p21 (RAC1) activated kinase 1)
- PAK2 (p21 (RAC1) activated kinase 2)
- PFDN4 (prefoldin subunit 4)
- PMF1 (polyamine modulated factor 1)
- POC1B (POC1 centriolar protein B)
- PSMC3 (proteasome 26S subunit, ATPase 3)
- RAB11FIP4 (RAB11 family interacting protein 4)
- SH3KBP1 (SH3 domain containing kinase binding protein 1)
- SUN1 (Sad1 and UNC84 domain containing 1)
- TCP10L (t-complex 10 like)
- TEX28 (testis expressed 28)
- TMCC3 (transmembrane and coiled-coil domain family 3)
- TMEM266 (transmembrane protein 266)
- TRAF1 (TNF receptor associated factor 1)
- TRAF2 (TNF receptor associated factor 2)
- TRAF5 (TNF receptor associated factor 5)
- TRAF7 (TNF receptor associated factor 7)
